# phospholipid metabolic process

Organism: Dictyostelium discoideum
Source: Gene Ontology annotations
Aspect: biological process
Evidence codes: IBA biological aspect of ancestor; IEA electronic annotation; ISS sequence or structural similarity

The chemical reactions and pathways involving phospholipids, any lipid containing phosphoric acid as a mono- or diester.

Genes annotated directly (4):
- DDB_G0271516 (phosphoesterase, PA-phosphatase related-family protein): involved in, IEA; IBA
- DDB_G0275547 (phosphoesterase, PA-phosphatase related-family protein): involved in, IEA; IBA
- DDB_G0284367 (phosphoesterase, PA-phosphatase related-family protein): involved in, IEA; IBA
- taz (phospholipid/glycerol acyltransferase domain-containing protein): involved in, IEA

Genes annotated directly: acts upstream of or within, ISS (4):
pip5k3, pldC, pldB, pldA

Further genes annotated to more specific terms (140):
bpnt1 captA captB captC captD cdsA ctps Dd5P1 Dd5P2 Dd5P3 Dd5P4 DDB_G0267588 DDB_G0268652 DDB_G0268742 DDB_G0269272 DDB_G0269448 DDB_G0269560 DDB_G0269784 DDB_G0269848 DDB_G0271610 DDB_G0271830 DDB_G0272006 DDB_G0272638 DDB_G0272678 DDB_G0272807
DDB_G0273949 DDB_G0274067 DDB_G0274537 DDB_G0275039 DDB_G0275521 DDB_G0276251 DDB_G0276503 DDB_G0277049 DDB_G0277537 DDB_G0278311 DDB_G0278823 DDB_G0279279 DDB_G0279397 DDB_G0280377 DDB_G0280813 DDB_G0280891 DDB_G0281427 DDB_G0281845 DDB_G0282011 DDB_G0282055 DDB_G0282337 DDB_G0282939 DDB_G0283825 DDB_G0283863 DDB_G0283947
DDB_G0284155 DDB_G0284423 DDB_G0284481 DDB_G0284687 DDB_G0284857 DDB_G0285681 DDB_G0285689 DDB_G0286115 DDB_G0286479 DDB_G0288175 DDB_G0288293 DDB_G0288315 DDB_G0288523 DDB_G0288731 DDB_G0289233 DDB_G0289259 DDB_G0290005 DDB_G0290085 DDB_G0290221 DDB_G0290229 DDB_G0290653 DDB_G0291332 DDB_G0291370 DDB_G0292190 DDB_G0292666
DDB_G0292748 DDB_G0292858 DDB_G0292920 DDB_G0293258 dgkA dgtB dpm2-1 dpm2-2 etnkA etnkB fdfT fps ggps1 I6KA impa1 ino1 ipi mvd mvk pats1 pctA pemtA pemtB pgs1 pigA
pigB pigC pigF pigH pigK pigL pigM pigN pigO pigQ pigS pigW pigX pikA pikB pikC pikD pikE pikF pikG pikH PIPkinA plbA plbB plbC
plbD plbE plbF plbG pspA pssA rpkA sac1 sgkA sgkB sgmA sgmB sgmC sgmD smp3

Identifier: GO:0006644
Synonyms: phospholipid metabolism
Parent terms: is a lipid metabolic process; is a organophosphate metabolic process
Child terms with annotated genes: glycerophospholipid metabolic process (115); inositol phosphoceramide metabolic process (1); sphingomyelin metabolic process (4); phospholipid biosynthetic process (100); phospholipid catabolic process (19); geranyl diphosphate metabolic process (4); geranylgeranyl diphosphate metabolic process (1); farnesyl diphosphate metabolic process (5); isopentenyl diphosphate metabolic process (5); dimethylallyl diphosphate metabolic process (5)
